# Baraitser-Winter syndrome 1

Organism: Xenopus laevis
Source: Alliance of Genome Resources disease annotations
Evidence codes: IEA electronic annotation

A Baraitser-Winter syndrome that has material basis in heterozygous mutation in the ACTB gene on chromosome 7p22. A subset of patients have a larger deletion of chromosome 7p22 including the ACTB gene and additional variable genes, consistent with a contiguous gene deletion syndrome.

Associated genes (2):
- actb.L (actin, beta L homeolog): implicated via orthology, IEA based on ACTB (Hsa)
- actb.S (actin, beta S homeolog): implicated via orthology, IEA based on ACTB (Hsa)

Identifier: DOID:0081112
Synonyms: BRWS1; iris coloboma with ptosis, hypertelorism, and mental retardation
Parent terms: is a autosomal dominant disease; is a Baraitser-Winter syndrome
